Disease: autosomal recessive limb-girdle muscular dystrophy type 2F
Species: Xenopus tropicalis
Database: Alliance of Genome Resources disease annotations
Description: An autosomal recessive limb-girdle muscular dystrophy that has material basis in mutation in the sarcoglycan-delta gene (SGCD).
Identifier: DOID:0110280
Synonyms: autosomal recessive limb-girdle muscular dystrophy 6; DELTA-SARCOGLYCANOPATHY; LGMD2F; LGMDR6; limb-girdle muscular dystrophy 2F; limb-girdle muscular dystrophy due to delta-sarcoglycan deficiency
Parent terms: is a autosomal recessive limb-girdle muscular dystrophy
Evidence codes: IEA electronic annotation

Associated genes (1):
- sgcd (sarcoglycan delta): implicated via orthology, IEA based on SGCD (Hsa), Sgcd (Mmu)
